heart contraction (GO:0060047)
Danio rerio, FishEnrichr library GO Biological Process 2018

Set type: genes annotated to a Gene Ontology biological process

Genes (51):
myzap, ik, ilk, popdc1, sra1, tnni2a, krit1, myh6, trdn, hand2, tpma, dhfr, cryabb, cryaba, washc5, kcnh6a, atp1a2a, rbfox1, adora2aa, tnni2b, septin15, crip2, smyd2a, hs3st1l1, ttn.2,
lrrc39, tcap, junba, vcla, dldh, kcnk3b, tpm1, prdm16, bin1b, smyd2b, myl7, hcn4, crip1, cmlc1, ccm2l, myot, dhrs9, slc8a4a, cbfb, tnnt1, kcnk3a, ccm2, acta2, lmna, dlst,
csrp3
